Organism: Homo sapiens
Source: miEAA, NPInter mature

microRNAs (20):
- hsa-miR-1179
- hsa-miR-1244
- hsa-miR-1246
- hsa-miR-1267
- hsa-miR-1287-5p
- hsa-miR-1915-3p
- hsa-miR-219a-1-3p
- hsa-miR-3121-3p
- hsa-miR-3134
- hsa-miR-3165
- hsa-miR-367-3p
- hsa-miR-382-3p
- hsa-miR-4275
- hsa-miR-432-3p
- hsa-miR-508-3p
- hsa-miR-532-3p
- hsa-miR-548x-3p
- hsa-miR-568
- hsa-miR-571
- hsa-miR-584-5p

microRNA set: AOX1
